Organism: Homo sapiens
Source: miEAA, miRTarBase mature

microRNAs (8):
hsa-let-7g-5p hsa-miR-1-3p hsa-miR-140-3p hsa-miR-200b-3p hsa-miR-200c-3p hsa-miR-218-5p hsa-miR-26b-5p hsa-miR-615-3p

microRNA set: FN1
